Organism: Homo sapiens
Source: Harmonizome dataset GO Biological Process Annotations 2015
Set type: biological process

Genes (16):
- GAS6 (growth arrest specific 6)
- ADAR (adenosine deaminase RNA specific)
- EIF2AK2 (eukaryotic translation initiation factor 2 alpha kinase 2)
- IFITM3 (interferon induced transmembrane protein 3)
- TPR (translocated promoter region, nuclear basket protein)
- GATA3 (GATA binding protein 3)
- IFIT2 (interferon induced protein with tetratricopeptide repeats 2)
- IFITM1 (interferon induced transmembrane protein 1)
- IFIT3 (interferon induced protein with tetratricopeptide repeats 3)
- IFNAR2 (interferon alpha and beta receptor subunit 2)
- MX2 (MX dynamin like GTPase 2)
- BST2 (bone marrow stromal cell antigen 2)
- AXL (AXL receptor tyrosine kinase)
- IFITM2 (interferon induced transmembrane protein 2)
- KLHL20 (kelch like family member 20)
- STAR (steroidogenic acute regulatory protein)

Gene set: response to interferon-alpha
Any process that results in a change in state or activity of a cell or an organism (in terms of movement, secretion, enzyme production, gene expression, etc.) as a result of an interferon-alpha stimulus. Interferon-alpha is a type I interferon. (Gene Ontology, GO_0035455)
Link: http://amigo.geneontology.org/amigo/term/GO:0035455
